translation reinitiation
Caenorhabditis elegans, Gene Ontology annotations

A gene-specific translational control mechanism where the small ribosomal subunit remains attached to the mRNA following termination of translation, then resumes scanning on the same mRNA molecule and initiates again at a downstream start site. Reinitiation depends on de novo recruitment of the ternary complex that is required to recognize the next AUG codon.

Identifier: GO:0002188
Parent terms: is a cytoplasmic translational initiation
Aspect: biological process
Evidence codes: IBA biological aspect of ancestor; IEA electronic annotation

Genes annotated directly (3):
- C11D2.7 (PUA domain-containing protein): involved in, IBA; IEA
- egl-45 (Eukaryotic translation initiation factor 3 subunit A): involved in, IBA
- Y47D3A.21 (Density-regulated protein homolog): involved in, IBA; IEA
